Transcription factor: ZNF280D (zinc finger protein 280D)
Species: Homo sapiens
Database: ChEA3 tissue library, pancreas
Content: genes co-expressed with the factor in samples of this tissue

Co-expressed genes (300):
AGO3, USP8, ZNF37A, LCLAT1, ZNF382, BLOC1S6, FAM241A, EFCAB6, SFT2D2, CNKSR3, ORC4, TMEM45A, RP11-1023L17.1, KPNA5, ABCC9, BRD10, FRK, ZNF891, ATP9B, ZNF814, SULT1B1, MORC4, PCDHGA8, RPAP2, ZNF791,
TBC1D8B, NOPCHAP1, KIAA1328, CCDC30, NAIP, MIPOL1, ZNF383, ASB3, ZBTB37, GSG1, TMEM212, SHPRH, ZSCAN30, FAM228B, EYS, ASTN2, ZNF26, PUS7L, MAGI2, ODF2L, ZNF506, ASH1L, N4BP2L2, C4orf36, ZNF774,
VPS13B, ZNF264, MPV17L, GABPB2, AK9, ZNF793, RNF115, CA5B, XPNPEP3, CYSLTR1, ZNF37BP, FCAR, FSIP2, SSBP2, GNRHR2, MDM4, KIF6, ZDHHC15, BAZ2B, ZNF101, KANSL1L, GPR155, HYDIN2, LDHAL6CP, HTN1,
INTU, SPATA6L, ACACB, TIGD1, ADAMTSL3, DAPK2, EPB41L4A, USP33, KCTD19, MTRNR2L6, ZNF527, DDHD1, MTRNR2L10, CATSPER2, HLA-DQA1, WDPCP, DCDC1, POU5F2, FTO, RP11-153M7.3, SCAND2P, ZNF347, MBD5, CRYBB2P1, GK5,
CCDC122, GTF2IRD2B, ADAM32, CLN5, AC073333.1, PEAK1, GPATCH2L, SLFN12L, XKR4, REL, ZNF665, SEPTIN7P2, TBCK, ZNF439, ZNF8, INPP5B, C2orf92, GTF2IRD2, ATP6V0A2, PDE6A, PPP1R9A, ZNF480, EFCAB5, ZNF765, CFLAR,
INSL6, AP4S1, ZNF713, ZNF611, TMEM182, LHFPL5, PCDHGA6, BCLAF3, ZNF844, MYLK3, CTC-281F24.3, TRMT9B, NFX1, CTD-2554C21.2, ZNF490, CDKL5, NRDE2, ZBTB8B, CCDC169, PATJ, LRRC57, LRCH3, ZNF19, EFHC1, SEC14L6,
RP11-504P24.3, PLA2G4C, CCDC186, ZNF529, ANKRD36BP2, REV3L, RP11-111M22.2, GPALPP1, ASPA, NUBPL, HERC2P8, SLC25A16, CACNA1D, SAG, RP1L1, TBC1D32, ZNF471, FBXO15, SCAI, ZNF829, CENPC, HERC2P5, KCNJ6, LRIG2, TMEM192,
ZNF483, ADGRD2, RP11-286N22.8, IGHVII-30-43, ALOX12P2, RPS6KA5, KMT2C, CACNA1A, OR7D2, RUFY2, UNC80, WHAMMP3, ZNF585B, CFAP69, AKAP6, CYP1A2, TNRC6B, ATXN3, ZBTB8A, RIMS2, OPHN1, GLB1L3, PARP15, SGK3, PHIP,
UGGT2, ZNF557, RP11-124L9.2, CFAP74, EPC1, AC017081.1, AC017081.3, C5AR2, OPRM1, ZC3H6, FAM227A, GOLGA2P5, SKINT1L, SCAPER, VPS53, HTN3, STRC, RP11-497H16.7, CPLANE1, ARSG, CFAP54, ZNF605, CA5A, PCF11, KCNC4,
FAM221A, SFXN2, SPN, LRRC2, FCRL5, NMNAT1, HERC2P9, IRAK1BP1, IQCF3, BPTF, SLC35E3, OR4A14P, ARHGEF9, ZBTB25, DRC3, BMS1P1, POU6F2, AC009060.1, AP002962.1, ZNF556, PEX26, AAK1, HINFP, RP11-307A17.2, UBN2,
ZNF233, RP11-526A4.1, HYKK, RP11-226E21.4, CSPG4P12, CEP126, IL12RB1, AKAP9, EPPIN, NIBAN3, ZNF585A, GYG2P1, DNAH6, HTR3B, EP400P1, FER, ELF2, ZNF766, OLA1P3, USHBP1, SLC30A4, ZNF426, ESR2, CH17-472G23.4, CYP46A1,
PCLO, ZC3H8, RP11-586D19.1, MLYCD, PCDHA9, SERPINA10, HELB, PPP5D1P, AC156455.2, XKR9, GFOD2, SLC2A11, ABHD18, FBXL20, RP11-749H20.3, AL354822.1, TSPAN10, MRPS17P1, SMG1P1, MCF2L2, SCIN, FAM153B, FAM106A, WHAMM, RALGAPA1
